# osteonecrosis

Organism: Homo sapiens
Source: DISEASES (Jensen lab), experiments channel; confidence from 1 to 5

An ischemic bone disease that results in necrosis located in bone.

Genes annotated directly (3):
- CUX2 (cut like homeobox 2): confidence 2, TIGA
- PHETA1 (PH domain containing endocytic trafficking adaptor 1): confidence 2, TIGA
- CRPPA (CDP-L-ribitol pyrophosphorylase A): confidence 0, TIGA

Genes annotated directly: confidence 1, TIGA (14):
- SGCB (sarcoglycan beta)
- FRMD4A (FERM domain containing 4A)
- TRIM77 (tripartite motif containing 77)
- SPATA18 (spermatogenesis associated 18)
- RREB1 (ras responsive element binding protein 1)
- LRRC66 (leucine rich repeat containing 66)
- SYN2 (synapsin II)
- TIMP4 (TIMP metallopeptidase inhibitor 4)
- TRIM64B (tripartite motif containing 64B)
- SSR1 (signal sequence receptor subunit 1)
- TRIM49 (tripartite motif containing 49)
- CAGE1 (cancer antigen 1)
- MYO16 (myosin XVI)
- ZNF648 (zinc finger protein 648)

Identifier: DOID:10159
Synonyms: aseptic necrosis; aseptic necrosis of bone; avascular necrosis of bone; bone aseptic necrosis; bone avascular necrosis; bone necroses
Parent terms: is a ischemic bone disease; is a Necrosis
